GO term: lipid droplet organization
Species: Mus musculus
Database: Gene Ontology annotations
Description: A process that is carried out at the cellular level which results in the assembly, arrangement of constituent parts, or disassembly of a lipid particle.
Identifier: GO:0034389
Synonyms: adiposome organization; lipid body organization; lipid particle organisation; lipid particle organization
Parent terms: is a organelle organization
Child terms with annotated genes: lipid droplet formation (22); lipid droplet fusion (6); lipid droplet disassembly (7)
Aspect: biological process
Evidence codes: IBA biological aspect of ancestor; IDA direct assay; IEA electronic annotation; IMP mutant phenotype; ISO sequence orthology; ISS sequence or structural similarity

Genes annotated directly (19):
- Aup1 (ancient ubiquitous protein 1): involved in, ISS; IEA; ISO
- Bscl2 (BSCL2 lipid droplet biogenesis associated, seipin): acts upstream of or within, IMP PMID:24778225 | involved in, IMP PMID:27806294; IBA; ISO
- Cidec (cell death-inducing DFFA-like effector c): involved in, ISO
- Ddhd2 (DDHD domain containing 2): acts upstream of or within, IMP (occurs in CNS neuron (sensu Vertebrata); occurs in brain) PMID:25267624 | involved in, IMP (occurs in CNS neuron (sensu Vertebrata); occurs in brain) PMID:25267624
- Faf2 (Fas associated factor family member 2): acts upstream of or within, ISO
- Fitm1 (fat storage-inducing transmembrane protein 1): involved in, IDA PMID:18160536; IEA
- Fitm2 (fat storage-inducing transmembrane protein 2): involved in, IDA PMID:18160536; IMP PMID:20520733; IEA
- Ldah (lipid droplet associated hydrolase): involved in, IBA
- Plin5 (perilipin 5): involved in, IMP PMID:22532565
- Pnpla2 (patatin-like phospholipase domain containing 2): acts upstream of or within, IMP (occurs in fibroblast) PMID:23297223 | involved in, IBA; IEA
- Pnpla3 (patatin-like phospholipase domain containing 3): involved in, ISO
- Ppia (peptidylprolyl isomerase A): involved in, ISO
- Ppid (peptidylprolyl isomerase D (cyclophilin D)): involved in, ISS; IEA; ISO
- Ptgfrn (prostaglandin F2 receptor negative regulator): acts upstream of or within, IMP PMID:9643346
- Rab18 (RAB18, member RAS oncogene family): acts upstream of or within, ISO PMID:24239381 | involved in, IBA
- Rab3gap1 (RAB3 GTPase activating protein subunit 1): acts upstream of or within, ISO PMID:24239381
- Spart (spartin): acts upstream of or within, IMP (occurs in adipocyte; occurs in adipose tissue) PMID:22619377
- Tbc1d20 (TBC1 domain family, member 20): acts upstream of or within, IMP PMID:24239381
- Tspo2 (translocator protein 2): involved in, IMP PMID:32358067

Further genes annotated to more specific terms (26):
Fabp1, Chka, Dab2ip, Rnf213, Cds2, Clstn3, Plin2, Adig, Prkaa2, Cidea, Kat5, Fabp2, Zfyve1, Prkaa1, Cideb, Cds1, Ldaf1, Plin3, Pla2g4c, Rab40c, Fabp4, Pisd, Smim22, Negr1, Sqle,
Mospd2
